BBS10 (Homo sapiens): relations recorded in curated interaction databases

BBS10 interacts with BBS1 (DIP) [PMID 20080638]; BBS12 (IntAct/DIP) [PMID 20080638]; BBS2 (DIP) [PMID 20080638]; BBS4 (DIP) [PMID 20080638]; BBS5 (DIP) [PMID 20080638]; BBS7 (IntAct/DIP/BioGRID) [PMID 20080638, 22500027, 28514442, 33961781]; BBS9 (IntAct/DIP) [PMID 20080638]; CCT2 (IntAct/DIP) [PMID 20080638, 22500027]; CCT3 (IntAct/DIP) [PMID 20080638]; CCT4 (DIP) [PMID 20080638]; CEP290 (IntAct) [PMID 25552655]; CSNK1E (IntAct/BioGRID) [PMID 21900206]; DNAJC7 (IntAct/BioGRID) [PMID 28514442, 33961781]; EGFR (BioGRID) [PMID 28065597]; FRZB (IntAct/BioGRID) [PMID 21900206]; HDAC6 (IntAct/BioGRID) [PMID 21900206]; INF2 (BioGRID) [PMID 33961781]; IQCB1 (IntAct) [PMID 25552655]; MAP3K7 (IntAct/BioGRID) [PMID 21900206]; MAPK6 (IntAct/BioGRID) [PMID 21900206]; MAPK8IP2 (IntAct/BioGRID) [PMID 21900206]; MKKS (IntAct/DIP) [PMID 20080638, 22500027]; NR4A1 (IntAct/BioGRID) [PMID 21900206]; PHKA1 (BioGRID) [PMID 33961781]; PTK2 (IntAct/BioGRID) [PMID 21900206].
BBS10 interacts with RASA1 (IntAct/BioGRID) [PMID 21900206]; RGS2 (IntAct/BioGRID) [PMID 21900206]; TCP1 (IntAct/DIP) [PMID 20080638, 22500027]; TNFSF11 (IntAct/BioGRID) [PMID 21900206]; TTC8 (DIP) [PMID 20080638]; XPO1 (BioGRID) [PMID 26673895]; YAE1 (IntAct/BioGRID) [PMID 21900206]; ZHX1-C8orf76 (BioGRID) [PMID 33961781]; ZNRD2 (IntAct/BioGRID) [PMID 28514442, 33961781].
BBS10 is in a complex with BBS12 (CORUM) [PMID 20080638]; BBS7 (CORUM) [PMID 20080638]; CCT2 (CORUM) [PMID 20080638]; CCT3 (CORUM) [PMID 20080638]; CCT4 (CORUM) [PMID 20080638]; CCT5 (CORUM) [PMID 20080638]; CCT8 (CORUM) [PMID 20080638]; MKKS (CORUM) [PMID 20080638]; TCP1 (CORUM) [PMID 20080638].